Organism: Homo sapiens
Source: Enrichr library ARCHS4 Kinases Coexp
Set type: genes whose expression correlates most with the named gene across public RNA-seq samples
Resource: http://amp.pharm.mssm.edu/archs4

Genes (299):
GABRG2, NDRG4, NPTXR, ELAVL3, ADGRL3, TNR, SRGAP3, CTNND2, RIMS3, NCDN, PEG3, TRIM2, CNKSR2, DGKB, KIF3C, LRRTM4, ASTN2, FRMPD4, FGF13, HYDIN2, SLC4A10, AGAP1, DOCK3, DCLK1, KSR2,
PPP2R2C, KIF1B, SGIP1, PCDH9, GPR137C, ZNF483, CADM2, GABBR1, CSMD1, MIPOL1, GABRG1, DNM1, DIRAS2, ELMOD1, XKR4, MAP1B, C11orf87, HSPA12A, GABRA1, AJAP1, CAMK4, AKAP6, GABBR2, CAPS2, TMOD2,
APBA1, JPH4, CCDC144A, CDR1, NOPCHAP1, CACNA1E, ZNF670-ZNF695, KCNA1, EPHA6, RORB, PHF24, ST8SIA3, GRIN2A, FUT9, SCD5, SEPTIN3, MAPK4, ZNF365, CLVS2, GUCY1A2, NAPB, ATRNL1, UNC13C, ANO3, TMEM178B,
CACNA1B, TANC2, CHD5, PSD2, KCNH1, CHL1, RIMS1, ATP8A2, LRRC7, ASIC2, KIAA1549L, AKT3, KCNB1, ZNF385D, RPH3A, FAM131B, PPP2R2B, TTC7B, RIMS2, FBXO15, ZNF471, KIF5A, SYT1, RUFY3, LSAMP,
SLC6A17, PLCB1, SHC3, AK5, CORO2B, STXBP1, STX1B, DLGAP2, FAM135B, CLIP3, SH3GL2, SPTBN4, CTNNA2, PHACTR3, KCTD16, ATP2B2, NBEA, ADGRB3, SV2C, DPP6, GARNL3, DTNA, SCN1A, SLC8A1, SV2B,
SCN3B, DYNC1I1, RYR3, ADD2, KIF1A, KCNA2, ATP2B3, NALCN, WTIP, GRIA2, HTN1, ASB3, CALM1, NTM, SCAMP5, MRTFB, ADAM22, SCN2A, NSG2, GRM5, MYO5A, FAXC, UNC13A, ANK2, RAPGEF5,
OTUD7A, DNAJC6, PPFIA2, FRK, PGBD5, ATCAY, NEGR1, GRIA3, SHISA9, NRXN2, GNAO1, LONRF2, CAMK2B, BEND6, HPCA, SYN2, FAM241A, CFAP69, OPCML, GABRA4, TMEM59L, ATP9A, MAGI2, PSD3, SLC12A5,
NFIA, STXBP5L, ANKS1B, UNC80, LRP1B, KIF5C, ACSL6, SYT11, NCS1, SECISBP2L, CSRNP3, DISP2, GRM7, ADAM32, PTPN5, MPPED1, GNAL, EPB41L1, CACNB4, STOX2, NUDT3, RTN4, CALN1, ZC3H11D, ARHGEF9,
SCN2B, PCLO, SCN8A, SYT16, DPYSL2, PAK3, CTTNBP2, SCN3A, CDKL5, RBFOX1, MGAT4C, MAP2, PDE1B, PCDHGC5, KIDINS220, B3GAT1, KCNJ9, DGKI, APC, DLGAP1, ADCY1, RP3-403A15.5, GRIN2B, CDK5R1, FRRS1L,
MCF2L2, PTPRD, SRCIN1, TMEM130, AKAP11, NMNAT2, SLC1A2, PLXNA4, KCNC2, ARHGAP21, ASTN1, ADAMTSL3, TENM4, ADAM23, INPP5F, CHN1, ATP1B2, OLFM1, IDS, TRIM9, MYT1L, KCNH5, MAPT, ENC1, FAM13C,
SPARCL1, CADM3, CAMK2A, TTLL7, RUNDC3A, KCNQ3, PDE10A, CREG2, NFASC, CCDC122, KCNS2, ARNT2, ADCY5, CNTN1, ANK3, PNMA2, ABI2, SYNPR, RAB6B, KCNV1, SNAP91, FAT3, FAM228B, CYP46A1, PEX5L,
DNM3, BSN, MAP1A, KALRN, SLC24A2, KCNQ2, AAK1, C4orf50, ZNF37BP, KIAA1328, TTBK1, PREPL, SV2A, INTU, SNAP25, NCAM1, CAMKV, HPCAL4, ITSN1, MTURN, ABAT, HECW1, RPAP2, CAMTA1

Gene list: NTRK3 human kinase ARCHS4 coexpression
